Gene set: chondroitin sulfate biosynthetic process (GO:0030206)
Species: Caenorhabditis elegans
Database: WormEnrichr library Coexpression Predicted GO Biological Process 2018
Set type: genes predicted for the term from their co-expression with genes already linked to it

Genes (200):
abi-1 acl-3 acly-2 air-1 aka-1 aos-1 app-1 apx-1 atx-3 C01F1.6 C04B4.2 C17G10.1 C36A4.4 C47E12.2 C50F4.12 cdc-25.1 cdc-48.1 cdc-7 cec-10 ced-3 cgh-1 cgt-3 chin-1 chl-1 clk-2
cpar-1 cpb-3 cpg-1 cpg-2 cpna-3 ctns-1 cutc-1 cyb-2.1 cyb-2.2 cye-1 cyp-31A2 cyp-31A3 dab-1 daf-18 daf-41 dagl-2 daz-1 dhhc-3 dhhc-6 dna-2 dro-1 dvc-1 edc-3 egg-4 egg-5
ehbp-1 eif-2A elli-1 erl-1 F25B4.7 F26F2.7 F52B5.2 F52C6.3 fem-2 fem-3 fog-2 fsn-1 gfat-2 gla-3 gld-1 gld-3 glh-2 glp-1 gly-20 gna-2 gon-14 gpd-1 gpd-4 gtf-2H3 him-3
his-74 hmg-12 hop-1 hpo-9 hpr-17 hrde-1 hrdl-1 hrpk-1 htp-1 hxk-1 ima-1 ima-2 inx-14 inx-22 K04C1.5 K12D12.5 kca-1 let-99 marc-3 meg-1 meg-2 meg-4 mei-2 mel-26 mex-1
mex-5 mex-6 mlst-8 mogs-1 mom-2 mre-11 mrp-4 mrp-7 msh-6 mut-7 nfx-1 nish-1 nmrk-1 nmy-2 nos-1 npp-14 npp-22 npp-9 nprl-3 ntl-2.2 nxf-2 ocrl-1 oma-2 ooc-3 orc-1
pak-2 pal-1 par-3 par-5 pfn-1 pgap-1 pgm-3 pie-1 plk-1 plk-2 pos-1 ptr-2 puf-3 puf-5 puf-6 puf-8 pup-2 pzf-1 ran-3 rbg-3 rcor-1 rde-3 rga-3 rme-2 rml-1
rnp-8 rpn-5 rpn-8 rpt-1 rtel-1 samp-1 sep-1 sip-1 snpc-1.2 spe-39 spn-4 sqv-1 sqv-2 sqv-5 srdf-3 such-1 sun-1 swah-1 syx-18 szy-4 T05H10.1 T09F3.2 T12C9.7 tbc-2 tbcd-1
tbp-1 tdc-1 tdpt-1 tsen-54 uba-1 ufd-3 usip-1 usp-46 usp28 vacl-14 vha-7 vps-26 vps-35 wago-4 wdr-20 wee-1.3 wrn-1 Y54E10BR.2 zif-1 zipt-11 zipt-7.1 ZK973.1 ztf-8 zwl-1 zyg-11
